Organism: Xenopus laevis
Source: Xenbase phenotype annotations

Genes whose perturbation gives this phenotype (6):
- htra1.S (htra serine peptidase 1 S homeolog): mRNA injection PMID:38634469
- serpine2.L (serpin peptidase inhibitor, clade E (nexin, plasminogen activator inhibitor type 1), member 2 L homeolog): morpholino injection PMID:38634469
- dse.S (dermatan sulfate epimerase S homeolog): morpholino injection PMID:27101845
- dse.L (dermatan sulfate epimerase L homeolog): morpholino injection PMID:27101845
- htra1.L (htra serine peptidase 1 L homeolog): mRNA injection PMID:38634469
- serpine2.S (serpin peptidase inhibitor, clade E (nexin, plasminogen activator inhibitor type 1), member 2 S homeolog): morpholino injection PMID:38634469

Phenotype: absent dorsal fin
Absence of dorsal fin.
Identifier: XPO:0125365
Synonyms: missing dorsal fin
